resistance to chemicals: decreased (sulfite)
Candida albicans SC5314, Candida Genome Database phenotype annotations

Parent terms: is a resistance to chemicals: decreased

Genes whose perturbation gives this phenotype (2):
- ZCF2 (Zcf2p): null, homozygous diploid, classical genetics PMID:28235888; null, homozygous diploid, classical genetics PMID:23417561
- SSU1 (Ssu1p): null, homozygous diploid, classical genetics PMID:18083829; null, homozygous diploid, classical genetics PMID:28235888
